normal protein-RNA interaction
Schizosaccharomyces pombe, PomBase single-locus phenotype annotations

A molecular function phenotype in which an interaction between a protein and RNA is normal (i.e. indistinguishable from wild type). One of the relevant gene products may be encoded by the mutated gene, or both the RNA and protein may be encoded by genes other than the mutated one.

Identifier: FYPO:0002357
Synonyms: normal RNA binding; normal RNA-protein interaction
Parent terms: is a normal molecular function; is a protein-RNA interaction phenotype
Child terms with annotated genes: normal poly(A) RNA binding (1); normal tRNA binding (1)

Genes whose perturbation gives this phenotype (14):
- ter1 (ncRNA): ter1+ (wild_type, Overexpression, Electrophoretic mobility shift assay data) PMID:33378677
- swi6 (heterochromatin (HP1) family chromodomain protein Swi6): swi6-H (partial_amino_acid_deletion, Not assayed or wild type, Electrophoretic mobility shift assay data) PMID:22683269
- snR107: snR107-ASE2mut (nucleotide_mutation, Not assayed or wild type, gel electrophoresis) PMID:40185772; snR107-kloopmut (nucleotide_mutation, Not assayed or wild type, gel electrophoresis) PMID:40185772
- caf1 (CCR4-NOT core DEDD family RNase subunit Caf1): caf1delta (deletion, gel electrophoresis) PMID:24095277
- tel2 (TTT co-chaperone complex LRR repeat subunit Tel2): tel2+ (wild_type, Knockdown, Co-immunoprecipitation experiment) PMID:34686329
- est1 (telomerase regulator Est1): est1delta (deletion, Co-immunoprecipitation experiment) PMID:18157152; est1delta (deletion, Co-immunoprecipitation experiment) PMID:18157149; est1delta (deletion, Co-immunoprecipitation experiment) PMID:29422503
- trt1 (telomerase reverse transcriptase Trt1): trt1delta (deletion, gel electrophoresis) PMID:33378677; trt1delta (deletion, Co-immunoprecipitation experiment) PMID:18157149
- uaf2 (U2 auxiliary factor small subunit Uaf2): uaf2-L47R (amino_acid_mutation, Not assayed or wild type, Other) PMID:15121844
- tel1 (ATM checkpoint kinase): tel1-2 (partial_amino_acid_deletion, Not assayed or wild type, Co-immunoprecipitation experiment) PMID:34686329
- tra1 (SAGA complex, phosphatidylinositol pseudokinase subunit Tra1): tra1-AA (amino_acid_mutation, Not assayed or wild type, Co-immunoprecipitation experiment) PMID:34686329; tra1-5 (partial_amino_acid_deletion, Not assayed or wild type, Co-immunoprecipitation experiment) PMID:34686329; tra1-1 (partial_amino_acid_deletion, Not assayed or wild type, Co-immunoprecipitation experiment) PMID:34686329
- sme2 (ncRNA): sme2-3' (partial_nucleotide_deletion, Not assayed or wild type, gel electrophoresis) PMID:24920274
- pof8 (LARP7 family RNA-binding protein Pof8/Lar7): pof8delta (deletion, Co-immunoprecipitation experiment) PMID:29422503
- mmi1 (YTH family RNA-binding protein Mmi1): mmi1delta (deletion, gel electrophoresis) PMID:40185772
- tor1 (TORC2 serine/threonine protein kinase Tor1): tor1-AA (amino_acid_mutation, Not assayed or wild type, Co-immunoprecipitation experiment) PMID:34686329; tor1-5 (partial_amino_acid_deletion, Not assayed or wild type, Co-immunoprecipitation experiment) PMID:34686329; tor1-2 (partial_amino_acid_deletion, Not assayed or wild type, Co-immunoprecipitation experiment) PMID:34686329

Further genes annotated to more specific terms (2):
rmt1, trm1
